Organism: Homo sapiens
Source: Gene Ontology annotations
Aspect: molecular function
Evidence codes: IEA electronic annotation; ISS sequence or structural similarity

Genes annotated directly (2):
- SIRT1 (sirtuin 1): enables, ISS; IEA
- SIRT7 (sirtuin 7): enables, ISS; IEA

GO term: NAD-dependent protein-lysine depropionylase activity
Catalysis of the reaction:H2O + N(6)-propanoyl-L-lysyl-[protein] + NAD+ = 3''-O-propanoyl-ADP-D-ribose + L-lysyl-[protein] + nicotinamide.
Identifier: GO:0106231
Parent terms: is a NAD-dependent protein lysine deacylase activity
